Organism: Rattus norvegicus
Source: Alliance of Genome Resources disease annotations
Evidence codes: IEA electronic annotation

Associated genes (1):
- Jph1 (junctophilin 1): implicated via orthology, IEA based on JPH1 (Hsa)

Disease: congenital myopathy 25
A congenital myopathy characterized by prominent facial, ocular, and bulbar features that has material basis in homozygous mutation in the JPH1 gene on chromosome 8q21.
Identifier: DOID:0061256
Synonyms: CMYO25
Parent terms: is a autosomal recessive disease; is a congenital myopathy
